Organism: Homo sapiens
Source: Enrichr library Rare Diseases GeneRIF ARCHS4 Predictions
Set type: genes associated with a disease
Resource: https://www.ncbi.nlm.nih.gov/gene/about-generif

Genes (200):
A2M, ABCC2, AC005077.14, AC090094.1, ACSL4, ACSS3, ACTN1, ACTN4, ADAM9, ADGRG6, AGFG2, AGT, AHNAK, AHSG, AJUBA, AKT1S1, ANO6, APOB, APOH, APOM, ARCN1, ARFGEF2, ASGR1, ASGR2, ASPH,
ASXL1, ATRN, BCAR3, BIRC6, BIVM-ERCC5, BPIFB2, BPNT2, C3, C5, CALR, CALU, CARM1, CAVIN1, CCDC183, CDC42EP1, CDKN2C, CFI, CHPF, CHPF2, CKAP4, CLMP, CLUH, COL27A1, CP, CPD,
CREB3L2, CRIM1, CRLF1, CRTAP, CTC-281F24.5, CYB5R3, DHRS2, DIDO1, DLC1, DSP, DUSP9, EFEMP2, EHBP1, EHD2, EIF4G1, ELP1, EMC1, EML4, EVA1A, EVC, EXT1, F10, F2, F5, FILIP1L,
FKBP10, FLNA, FLNB, FN1, FNDC3B, FOXD1, FZD4, GALNT2, GANAB, GCN1, GPC3, GTF3C1, HDLBP, HEG1, HLF, IGF2, IGF2R, IGFBP1, ITGA1, ITGAV, ITGB1, ITIH2, ITIH3, ITPR2, KHNYN,
KIF13A, KIF1C, KIFC3, KIRREL1, KLB, LAMB1, LAMB2, LAMC1, LMAN1, LMNA, LRP1, LRP5, LRRC59, MAN1A1, MATN3, MBNL3, MOGS, MST1P2, MXRA7, MYBBP1A, MYH9, MYO1C, MYOF, NAGLU, NDST1,
NEK7, NIBAN2, NID1, NKD1, NOMO1, NOMO2, NOP9, NOTCH2, NOTUM, NT5E, OSMR, P4HA2, P4HB, PALM2AKAP2, PARVA, PDIA4, PDIA6, PLOD1, PLOD2, POFUT1, PTK7, PTPRK, PVR, RAB11FIP5, RAD23B,
RALGAPA1, RELN, ROCK2, RPS6KA3, RPTOR, RRBP1, RREB1, SAMD4A, SCARF2, SDF4, SEC23A, SEC61A1, SEMA4G, SEPTIN10, SERPINA11, SERPINA5, SERPINA7, SERPIND1, SERPINF2, SETD7, SH3BP4, SH3PXD2A, SHB, SLC12A4, SLC16A3,
SLC38A2, SLC39A14, SLC39A7, SLC4A2, SPAG4, SURF4, SYDE1, SYNJ2, TEAD1, TF, TGFBR2, TGFBR3, TLN1, TM9SF4, TMEM181, TMEM63B, TRAM2, TRIO, TSSK5P, UBE3C, UGGT1, UGT2B10, URB1, UTRN, VASN

Gene list: Chromosome 9 monosomy 9p
